Organism: Mus musculus
Source: Gene Ontology annotations
Aspect: molecular function
Evidence codes: IBA biological aspect of ancestor; IDA direct assay; IEA electronic annotation; IPI physical interaction; ISO sequence orthology; ISS sequence or structural similarity

Genes annotated directly (7):
- C1qbp (complement component 1, q subcomponent binding protein): enables, IDA PMID:22904065
- Guf1 (GUF1 homolog, GTPase): enables, IBA
- Mettl17 (methyltransferase like 17): enables, IPI with Mrps27 PMID:31487196; IPI with Mrps15 PMID:31487196
- Oxa1l (oxidase assembly 1-like): enables, ISS; IEA; ISO
- Taco1 (translational activator of mitochondrially encoded cytochrome c oxidase I): enables, IDA PMID:27319982; IEA; ISO
- Tmem223 (transmembrane protein 223): enables, ISS; IEA; ISO
- Uqcc5 (ubiquinol-cytochrome c reductase complex assembly factor 5): enables, ISS; ISO

Further genes annotated to more specific terms (11):
- Mterf4
- Smim26 (small integral membrane protein 26)
- Mpv17l2
- Malsu1
- Mrm2
- Gtpbp10 (GTP-binding protein 10 (putative))
- Ndufab1 (NADH:ubiquinone oxidoreductase subunit AB1)
- Gtpbp6 (GTP binding protein 6 (putative))
- Nsun4 (NOL1/NOP2/Sun domain family, member 4)
- Gm55359
- Mtg2

GO term: mitochondrial ribosome binding
Binding to a mitochondrial ribosome.
Identifier: GO:0097177
Parent terms: is a ribosome binding
Child terms with annotated genes: mitochondrial large ribosomal subunit binding (11)
